growth cone
Drosophila melanogaster, Gene Ontology annotations

The migrating motile tip of a growing neuron projection, where actin accumulates, and the actin cytoskeleton is the most dynamic.

Identifier: GO:0030426
Parent terms: is a site of polarized growth; part of distal axon
Child terms with annotated genes: growth cone membrane (3); axonal growth cone (15); growth cone lamellipodium (1)
Aspect: cellular component
Evidence codes: IBA biological aspect of ancestor; IDA direct assay; IEA electronic annotation

Genes annotated directly (12):
- Cdk5alpha (Cdk5 activator-like protein): is active in, IBA | located in, IDA PMID:10837225
- gogo (golden goal): located in, IDA PMID:18341990
- shot (short stop): located in, IDA PMID:19409984
- pod1 (pod1 coronin): located in, IDA PMID:12948445
- Fas2 (Fasciclin 2): located in, IDA PMID:1913818
- gek (genghis khan): located in, IDA PMID:22007130
- Lis-1 (Lissencephaly-1): located in, IDA PMID:25694447
- jar (jaguar): located in, IDA PMID:25694447
- trio (trio): is active in, IDA PMID:10847683 | located in, IEA
- chb (chromosome bows): located in, IDA PMID:25694447; IEA
- Abp1 (Actin binding protein 1): located in, IDA PMID:24841972
- Cdc42 (Cell division cycle 42): located in, IDA PMID:11880508

Genes annotated directly: located in, IEA (5):
dock, drl, Exo84, fne, Pak

Further genes annotated to more specific terms (18):
fra, psidin, Itpr, kra, Trim9, Lamp1, erm, Eb1, DAAM, InR, CG33111, Con, Sec8, CLIP-190, NetB, Rtnl1, NetA, robo1
